positive regulation of tyrosine phosphorylation of stat1 protein
Homo sapiens, Harmonizome dataset GO Biological Process Annotations

Any process that activates or increases the frequency, rate or extent of the introduction of a phosphate group to a tyrosine residue of a Stat1 protein. (Gene Ontology, GO_0042511)

Link: http://amigo.geneontology.org/amigo/term/GO:0042511
Set type: biological process
Association: gene-biological process associations from curated gene annotations
Measurement: association by literature curation

Genes (9):
IFNG TNFRSF1A KIT CD40 HPX FGFR3 IL6ST LIF IL21
